Ankyloblepharon
Homo sapiens, DisGeNET, all sources

UMLS: C0339182
Class: Anatomical Abnormality

Score 0.1 to 0.3 (14):
TP63, DDB2, ERCC2, ERCC3, ERCC4, ERCC5, IRF6, XPA, XPC, NAA10, RAX, RIPK4, BCOR, FREM2

Score below 0.1, mostly text-mined (4):
- RPE65 (retinoid isomerohydrolase RPE65)
- UVRAG (UV radiation resistance associated)
- CKAP4 (cytoskeleton associated protein 4)
- DLX3 (distal-less homeobox 3)
